Gene group: Atypical heat shock protein 70 chaperones (HSP70-A)
Species: Drosophila melanogaster
Database: FlyBase gene groups
Identifier: FBgg0000498
Parent terms: subgroup of Atp-dependent protein folding chaperones (PFC); subgroup of Heat shock proteins (HSP)

Members (2):
- Grp170 (Grp170 co-chaperone)
- Hsp110 (Heat shock protein 110)
